# STAT4

Organism: Homo sapiens
Source: Harmonizome dataset ChEA Transcription Factor Targets
Set type: transcription factor
Association: target gene-transcription factor associations from low-throughput or high-throughput transcription factor functional studies
Measurement: association by data aggregation

signal transducer and activator of transcription 4. The protein encoded by this gene is a member of the STAT family of transcription factors. In response to cytokines and growth factors, STAT family members are phosphorylated by the receptor associated kinases, and then form homo- or heterodimers that translocate to the cell nucleus where they act as transcription activators. This protein is essential for mediating responses to IL12 in lymphocytes, and regulating the differentiation of T helper cells. Mutations in this gene may be associated with systemic lupus erythematosus and rheumatoid arthritis. Alternate splicing results in multiple transcript variants that encode the same protein. [provided by RefSeq, Aug 2011] (NCBI Entrez Gene Database, 6775)

Genes (1562):
TMCO4, PHF23, VRK1, MAN1A1, B2M, ZNRF1, PGM2L1, ITGAL, NCALD, GPR146, PICALM, ELK3, PHRF1, RNF186, NTN5, PRDM15, GBP4, UBE2F, AKAP7, GFUS, SMPDL3B, NUSAP1, IQSEC2, RHOQ, EIF5A,
ACTR2, RNF43, SH2D3C, C5orf24, C19orf12, ATP5MC1, LIME1, H1-2, NOP14, CD69, IL23A, MRPL52, USF1, TOPORS, UBASH3B, WDR48, KMT2A, ADORA3, STAT5A, KATNB1, CDC7, RAB27A, IRF2, KHDRBS1, AMHR2,
CLCF1, CDC20, H2BP2, ARL10, DCLK1, ATP5F1D, MASP2, CWH43, MMP14, LZTS2, NAA16, LIF, TNRC6B, TNFSF14, TRIB2, TREML2, RBBP6, RBFA, H2AC20, EIF4G3, GIMAP5, NSRP1, PHF5A, TMED10, HLA-A,
TRPS1, ABCA17P, COMTD1, IKBKE, MUC1, STN1, LCP2, PSME1, ARL5B, SERPINB9, CDC50A, CCND3, HMCN1, CRYBG2, NECAP1, B4GALNT1, ZNF565, TRIM17, GPR33, ZFP62, PRPF31, HMBS, GPS2, CAMSAP2, C16orf96,
KLRC3, TRIM5, DPYSL2, MPZL3, SH3BP1, TMEM106A, CHD2, EIF4ENIF1, H3C3, SH3BP5, VPS28, RAB5A, ADAMTS13, MDM4, STYK1, AARS1, PTBP3, SSMEM1, SLFN13, GLOD4, H2AC11, PSMB8, H2BC27P, MATR3, SMCO3,
QRICH1, CBFB, FLYWCH1, PPA1, KCNN1, FRMD4B, AIMP2, STAT4, B4GALT5, PGAM5, TNS1, C19orf47, ARL1, UPK3B, TECPR1, PATL2, AP3D1, RTL6, SAMD4B, GRAMD1B, RBBP9, TARS1, IL2RA, OPRM1, FLNB,
MYD88, THBS3, NKG7, CENPP, MIDN, TGFBR3, ARHGAP30, LYRM4, MYLIP, PIGX, IKZF1, GRPEL1, ADORA2A, OSBPL9, UBL7, ELOVL1, RAB10, ANXA5, ARHGEF5, GIMAP1, KCNQ5, SMIM3, VRK3, LPXN, LIPE,
RAB19, TARDBP, BCKDHB, RAB4B, NAA25, TJP1, BTBD9, ABHD16B, PHF11, RMND5B, CYBA, RNH1, TMEM109, NUDT21, TNFSF10, HEXIM1, TEFM, SRI, CNPY1, STAMBPL1, ICOS, HNRNPR, SF3A3, GRK4, UTP23,
CUBN, COX7A2, SLFN12L, CXCL11, ESF1, MAFF, SURF4, DMAC2, CHSY1, AMIGO2, AKAP13, ANKRD65, SLC39A1, STAT6, ING5, ERGIC2, TMEM51, ELOC, SYNE1, ALPK1, MAZ, LSM4, TNFRSF4, SERPING1, IFT27,
P2RY12, RILPL1, POLI, GPR15, TMEM253, TPT1, ARHGAP17, CCDC43, ABCA7, PRM1, ELF4, CLDND1, LETMD1, PRM3, RIBC1, SNAI3, PNISR, TRIM71, PARP9, THRA, RIOK3, H2AX, RANBP2, MESD, RABGAP1L,
ADAP2, ATAD5, PSME2, ABCA3, CREB1, FRMD6, H2BC4, RAB20, STX11, CYB561D1, SMARCD2, RGS3, RRP1B, RAPGEF6, SNU13, BLTP2, FARS2, SURF1, SLTM, WARS2, ATRIP, UPK1A, ZEB1, UQCRQ, PLEKHG2,
VPS37B, ADPRM, H2AC4, RAP2B, TRIM46, FANCM, MAGOH, TULP2, PAQR4, WDR1, STAT3, GZMB, BARX1, PTGER4, ANKRD61, KDM2B, ANO9, ATG13, TTC39B, DAP, SCNM1, TAF11, WHR1, WNT10B, KCNC1,
FURIN, PIN4, ALS2, CASS4, NSUN6, CELA1, KDM5C, H4C3, ARMCX3, TTC41P, USP25, IL6, GMFG, LSM11, UFC1, NFIA, SREBF1, LDHD, TG, GNA14, FAM114A1, NFKB2, HARS2, JUND, PRR5L,
GPX8, IRF4, H2AC15, IL6ST, ACAA1, POLK, HEMK1, SEMA4A, SSRP1, PRSS58, CRTAM, SHOC2, CAPZA1, TMEM91, H2BC21, GPR18, ETV3, BMPR1A, QRICH2, AP1S1, HABP2, DRC8, NGDN, RDM1, PARP6,
ZNF585A, PAGR1, PDZK1IP1, ENY2, GSTT2, ZBTB32, CIPC, CD82, FUT4, RUFY4, DGKG, MRPL18, LILRB4, USP38, TUBGCP5, CYREN, PMEPA1, TRAF2, IL4R, COQ3, TPST1, IKZF2, UBE2L3, TPI1, CIC,
TRIM9, CASP8, CDHR5, IRAK4, MBNL2, C1S, PPP2R5E, SH3BP2, AGAP3, ZNF292, TAF12, RRP12, SOCS1, PTS, SEC23B, RIPK1, USP5, MACIR, H4C4, SNRNP35, TBC1D15, TNFSF11, BCO2, KCNA3, SLC4A2,
GIMAP4, PRKCQ, MYCT1, CLPX, USP19, HFE, TMUB1, JAML, PPP1R18, OTUD4, SNED1, BEST1, TRRAP, ACOXL, BYSL, ATF3, REEP3, PEX10, ITPR1, KCTD13, ASXL1, NBR1, DYNLT5, IFIT1, RAB5C,
ZBTB1, H4C1, RIOK1, GPATCH2, KLHL5, MVP, ZNF639, TAF5, CCDC77, ARID3A, C14orf93, MAPK14, SERPINE1, BIRC3, AJUBA, IL33R, SCRT1, SLC35F5, SLC39A10, CCDC6, PPRC1, PIP5KL1, SPHK2, ATP5PO, NUP93,
H3C1, BCL2L1, CDS2, ABHD18, PLSCR1, H4C2, TNFRSF25, RNF222, POP4, FKBP1A, MZF1, CCNL1, SRRM1, DNMT1, MRPL4, MAGOHB, ZNF414, H2BC26, TRIP4, XRCC6, AP1M2, PNO1, NR1D1, PTPN6, RNF149,
PHF6, UQCRC2, H2BC15, OMD, NDUFAF5, MED22, GRK2, DYRK2, BRS3, TCAM1P, GBP2, DVL2, FTO, WNT1, IL17F, SLC11A1, TMEM219, TMTC2, GABARAP, WDR44, UGDH, RELCH, ST6GALNAC4, PABPN1L, ATP13A2,
TRPM6, UNC119B, LAG3, CCDC150, CCDC85B, CAST, BCL2A1, ZNF43, ADO, DCAF7, CRTC2, TNFSF8, OPA3, C3, IRGC, PTPRE, PIK3CA, MPLKIP, ESPN, SAMHD1, RNF145, RIOK2, IL13RA1, MRPL43, PORCN,
RSBN1L, ADPRHL1, RBM15, MEFV, CEBPD, ZNF473, ANXA7, SLC25A51, OSGIN2, B3GNT1, SLC25A30, IER3, EML4, TPD52L2, BATF2, IL21, MZT2A, DNAJB1, PARP11, FYCO1, RNF31, SRM, OLR1, H1-6, GCNT3,
OSTN, SLC1A4, ARHGAP45, MLLT6, LIN37, SHISA5, MTERF4, PRTN3, C3orf18, DTX3L, H2BC3, CXCL10, SNX25, TLR6, ZNF865, CD83, SEMA4G, FIZ1, IKZF3, GATAD2A, TCEAL9, DDX24, TBC1D1, KLF7, SLC75A1,
ACOT7, SLC43A3, CD52, RNF157, IL12RB2, MGAT1, RGS1, TADA2B, SLC24A5, FNIP1, P4HA3, CNIH4, TMEM87B, PYM1, H4C12, SLC29A2, COPS4, TBC1D30, PSMC5, SUGCT, MAD2L2, RBM3, DDX39B, LTB, SLC39A8,
SATB1, GSK3A, NSMCE1, CTTNBP2NL, NEU3, RNF182, CCR7, UBXN4, ANXA13, SLC1A2, UBR1, AEBP2, IL12RB1, OTUD1, ZBTB21, GFI1, FRMD8, PDCD4, IFI16, SRGAP2, COPS7B, CDKN2D, ISG20L2, DNAJB5, C12orf57,
GOT1, BABAM2, DGAT1, UBB, MERTK, TYK2, ST7, SLC25A19, SNF8, MPZL2, H4C14, DDR1, AIG1, FHL3, ATF7IP, RASSF5, RPS6KA3, IFI35, SRP14, DPH5, FGR, SLAMF7, TNFRSF18, TMEM201, RAB37,
MCL1, RBL1, HUWE1, ANKRD44, RARA, DARS2, GADD45B, SLAMF8, ATP6V1A, NOD2, TRAF1, CTSE, C1D, BRCA1, P2RX4, ZC3HAV1, ST8SIA1, ACTG1, DOCK10, TRIM21, MB, C11orf86, PSMB9, DNAJC5, ARID5A,
PPM1K, FBXO17, CXCR2, BCL11B, ACTR10, PDSS2, ENTPD4, ZAP70, H1-1, IGSF8, SELENOI, LHX6, ECE1, NAMPT, PCIF1, SEMA7A, CSDE1, OR13C8, NELFA, TNFRSF9, ST6GALNAC5, POFUT1, CIB3, GRAP, SIGIRR,
OAF, PPP1CB, NIPA1, SH2B1, RPS25, NSUN4, TOM1L2, MTRES1, TXN2, C1orf146, SIAH2, FARSA, SBNO2, SLC7A4, C9orf43, LCN10, NRM, PPME1, RIOX2, MSS51, PCNA, ZFP36, AXL, BMPER, MYC,
IL10, SNRNP200, KRIT1, PRDX6, RASSF4, PDE6D, PRAG1, FBXO30, GALNT3, ZBP1, AFF4, NUP153, AGFG1, STAT1, R3HDM4, SLC13A1, P2RX6, NABP1, IL18RAP, FTH1, TBX10, TENT2, NELFB, KMO, TGFB1,
IFITM3, CAMTA1, TONSL, METTL4, DGKA, FBXO2, TMEM192, SCAND1, TMEM140, VDAC2, WBP11, TCTN3, RBM45, NEK11, TMEM128, CATSPER2, ICAM1, IFNA4, CCR4, ZPBP2, BARD1, GBP1, FSCN2, PITHD1, TXLNA,
CLDND2, EPB41, SMG6, FOS, UTS2B, GNG8, APOBEC3B, B4GALNT4, PSD, RNASEH2A, HSF2, ARMCX6, PNPT1, FBXL19, GOLGA7, TXNL4A, FIBP, TTC39C, EXOC2, KREMEN2, ANAPC1, PPP1R15B, PRICKLE3, EIF4E3, NAB2,
MVB12A, ECRG4, ARRDC2, ZNF317, VWA5A, KIF3B, TPST2, NDUFA3, CNGA4, CYTIP, PSENEN, NFE2L1, CYSLTR1, PJA2, PKM, PRLHR, TOR1AIP2, FAM107B, BLTP3B, ARHGAP25, EXT2, CENPM, ZNF507, AGER, PARK7,
RNF114, SPCS2, CD247, NHERF1, MED29, ATXN7L2, CBARP, SRSF10, TRAPPC4, GALNT6, FAAP20, RAC2, OBP2A, MPP4, MRPL17, EIF2AK1, AMZ2, ATP6V0D2, ACO2, NVL, KDM6B, RBKS, NFU1, IRX3, TMEM70,
WDFY1, SPRED2, FBXO44, OGFOD1, MCMBP, KDM4D, NUP98, ADGRG4, TREX1, ARF4, DDX5, SERPINB6, SURF6, SEC23IP, NDUFV2, IFI27, CMTM6, SND1, SEMA6B, PUS7L, PRPF18, MOV10, RHOV, TIFA, VAT1,
IFNG, VGF, NT5E, WASL, SOS2, RAB8B, CAPRIN1, NIBAN1, DDX19B, ITPRIPL1, PIK3R6, LCP1, SOX6, DNMT3L, PTGR2, DTYMK, ARIH2, OSM, NAPRT, UXT, ZFYVE26, TTYH3, GSR, GIP, PPP2R5B,
AP1M1, IFNAR2, HS2ST1, CEP128, TNF, ANKIB1, XPO1, CRYBB1, PHF1, RCHY1, PRG1, ALDH16A1, PELO, NR2E3, PROS1, GADD45G, SLC7A7, MMGT1, CHLSN, CNOT4, RYBP, PIGN, ANXA1, BRD2, CASP3,
EZH2, GPATCH4, IFNA5, IZUMO4, NCMAP, TES, CD300LB, RBM20, AHDC1, PYCR3, TAP1, ABCC4, MT4, HIF1A, LIPH, TXNRD1, TCF3, CMC1, KIAA0586, NFAT5, ATG2A, SEMA3B, STK11IP, TIMP2, KPNA6,
ZNF346, VPS54, CLIC1, H2BC12, STOML1, OSBPL8, NDUFB6, SPATA2, GTF2A2, CDC37, PTGES2, CMSS1, PRPS1, VAMP3, CTLA4, CD53, IRAK2, ARHGEF3, SESN2, MSH5, HSF2BP, REXO4, KIFC1, PNLDC1, CSRNP1,
USP21, CPEB4, EMC9, CZIB, ITIH5, FXYD4, SLC25A33, CCND2, TIPE2, BOLA2, CFAP100, SCO1, SLC26A9, ADAP1, ZNF219, L2HGDH, GNAI2, PRDX2, IRF8, P2RX7, IFT80, DEK, EDF1, SH2B3, PDE11A,
BST2, DENND5A, CA11, OVOL2, NEK8, NAA50, MLLT3, MYO5A, SMC1A, TOR4A, PIKFYVE, SMG7, PLAGL2, EEF2KMT, CA12, CD274, STING1, TRIM27, OR2V1, GBP5, CASP1, NUDT5, GYG1, NUDT8, RBM4,
IL7R, DBP, AIF1, QTGAL, SIRT4, PHETA1, FHIT, PLEC, FHIP1B, LUC7L, CUTA, DNAAF10, GABRR3, IFNA1, DHRS13, PSMD3, TOR1AIP1, CDH17, ELMO2, ZFP1, CHST15, NUCB1, ESRP2, E2F3, SETD1A,
ZGPAT, BPHL, TUBA8, TIMM9, RER1, EFNA5, TCP1, PIK3R5, CALHM2, CPT1B, PNP, BBS9, KLRC2, MAP3K5, GALNT7, NUDCD1, RPL27, BANP, ANKMY1, HNRNPUL1, UPK3BL1, ADARB1, FFAR4, GSDMA, PPP1R13B,
MSI1, SCLY, TPT1P1, DUSP28, MOB3A, PTCH1, TLE3, EMP1, MVD, SPIDR, UIMC1, CTDSP1, TMTC4, TMEM33, DXO, ARF6, SMAP2, EPHA1, EMB, CD86, VGLL4, SLC9D1, CPSF7, NPAS4, MBD2,
TOR1A, TBC1D25, KARS1, GALNS, NRAS, LEAP2, NDUFV1, PTPN2, FOSL2, NR6A1, KBTBD11, GKAP1, NIPSNAP3A, PKP3, CCNT2, AMN1, GRAMD1A, ATP2A2, PPP1R3F, KRR1, CD47, DNM3OS, RCAN3, FAS, TTBK1,
SDF4, BBIP1, GGA1, ZNF595, SPRED1, GBP7, ATP8B4, FAM32A, SLC2A1, SLC41A1, SPHK1, NUP210, DUSP12, CRABP2, TRAPPC2L, BET1, CENATAC, ACMSD, PSMA3, METTL13, ZBTB25, LRRC8C, MAPKAPK3, SDF2, S1PR3,
SMC3, SLX1B, MAG, CRY2, DCAF17, SEMA4F, TM9SF4, PAK2, R3HDM1, PAN2, NSFL1C, CPD, HNRNPF, CABCOCO1, RBM27, TACO1, ORAI1, IL24, APAF1, RBM14, FCMR, ALG14, APOF, AMIGO1, BCL6,
GLIPR1, VIM, TAF4B, SLC37A4, AKAP10, BNIP2, MFHAS1, ZFAND6, DSN1, S100A10, APOL6, SKAP2, IRAG2, CAMK2A, GEN1, CD40LG, DPH6, SPATA17, TERF2IP, GFRA1, MTRF1, RUNX1, HAPSTR1, PRRC2A, ELMO1,
CWC15, VIRMA, AHI1, PAIP2, SLC39A4, CABLES2, CALHM6, ADAMTS6, ESM1, METTL21A, ERF, OSBPL1A, CORO1A, VWA3B, TMEM209, PRM2, MRPL44, KLK6, PASK, RNPEPL1, PBRM1, KCNN4, TMEM62, DDAH2, RUNX3,
WDR36, ADAM19, TEX15, CTDNEP1, ENTHD1, PML, SOAT2, NHP2, ATF6, FKBP3, TEDC2, LRP8, FAM220A, SINHCAF, RAP2A, CA5A, S1PR2, TWNK, FOXP3, ZFP36L1, PSEN1, FRAT2, GPM6B, AHNAK, GFPT1,
MYL1, PER1, CDC123, NEK7, BATF3, LIM2, SLA, PLP2, GPR65, FLOT1, LIX1, CR1L, PON2, C2CD3, FBXO6, LYSMD1, ARIH1, STAG1, SLC35E1, FASTK, CNDP2, IL18R1, NQO2, SLAMF1, PLAC8,
TTC21A, BCL2L11, SDC4, ENPP4, ADD1, TNP2, GIMAP7, TFPT, IRF1, SGMS1, DIPK1A, CBLB, GDF9, NFIL3, EEF1D, TBXAS1, CEP95, IKBIP, KLRC1, POLD4, SV2A, ZNF287, CD226, ABTB2, TBC1D14,
MAP1B, GPHA2, ASTE1, CCNF, LAMC1, YPEL1, KLRB1, CENPL, TBC1D2, PRAM1, UBLCP1, PDE12, SEPHS2, ARID5B, PPIL2, FOSL1, CDC6, CR2, H2AC6, JUNB, PER3, MRM3, TMEM71, BHLHE40, LY9,
TSPYL3, NFXL1, TOR1B, C21orf91, KNTC1, EIF2AK4, DPAGT1, CTSW, PXMP2, ALOXE3, TEX12, OSCAR, PHF12, EBP, TLNRD1, TRMT10A, IRGM, MED26, SYNGAP1, WARS1, SPTBN2, NR5A1, BOLA1, B3GNT8, DNM3,
UBXN11, SURF2, ORAI3, ATN1, PLGRKT, MAF, JUN, ANKS1A, L3MBTL3, LTA, MLXIPL, H4C9, RUFY1, HES7, KDM5A, KLRK1, CISH, EGR2, ARHGAP35, ABCE1, SUPT4H1, SNX10, GPR4, P2RX3, PRRG4,
MAPK6, MOB3C, TMEM184B, MTFR2, GNAQ, ZDHHC20, PECAM1, NSD3, MTNAP1, TRIM16, IFNA2, ZNF93, MORN1, KDSR, ABHD17B, ZFAND5, SOCS3, PANK2, COPG1, BIRC6, LCN2, ADD3, RTKN2, RBPJ, GADD45A,
ERCC1, ARHGEF9, SREBF2, BBS12, PAK6, IRF7, TGFBR2, NDEL1, ELANE, MAX, CHIT1, CALR, RIOX1, MNT, CDK19, MYSM1, GLG1, PRSS12, TAP2, CDYL2, UBE2O, ZNF524, TERB2, C6orf15, C11orf97,
ZNF169, TRIM69, SMC6, RNF166, ALDH18A1, SLC12A3, LPP, DOT1L, RPL23A, S1PR1, SLC26A8, MYO3B, MAP3K8, SLC35D4, KIAA1191, DAB2, RBBP8NL, DNMT3A, POLG2, SYT11, IKZF4, IDH1, QARS, NCAPH, CREBRF,
MEF2C, RPGRIP1L, MAGIX, UBALD2, KPNB1, ABHD11, PHACTR1, THY1, CHMP4B, ACBD4, TMEM156, TUBB2A, ETV6, CTSB, CREB3L4, CHKB, PDIA3, ARL13B, METTL9, HARBI1, SDHAF2, VMP1, RTBDN, TNFRSF8, ETFB,
PRRC1, LETM2, TPX2, EPCIP, VCF1, C12orf56, EID3, CAPN13, SPSB2, SCAF11, PRP4K, OAZ1, ILRUN, BCLAF1, H3C2, ADM, HTT, TBC1D5, LFNG, MCM3, H2AC25, PIH1D1, NFATC3, TRIM2, GYPC,
METTL8, DUSP22, ICOSLG, PM20D1, TMOD4, KISS1R, HP1BP3, RTRAF, CELF6, GNPDA2, STAT2, TTC7A, INPP5B, MYO1G, SDHB, HSPB6, DYNC1LI1, IRF9, CDK9, NEDD4, PVT1, TRIM39, ZNF839, INO80C, PPP3CC,
H2AC12, IL17RA, H2BC11, HOOK2, SNRPA, NUDT13, SMC4, LTBR, PTGIR, ATP11B, MDC1, TFPI, HTATSF1, ASB2, CXCR6, NSF, CTSD, KMT2B, CCDC88A, PCGF5, ELK4, IL10RA, BICDL1, TMEM278, IL23R,
LCMT1, STAT5B, MOXD2P, C9orf85, RIPK2, SKIC2, TMEM52B, PHF20, IGFBP6, HMCES, RAD51B, RCOR1

Link: http://www.ncbi.nlm.nih.gov/gene/6775
